Phenotype: protein/peptide accumulation: decreased (oleic acid)
Species: Saccharomyces cerevisiae S288C
Database: Saccharomyces Genome Database phenotype annotations
Parent terms: is a protein/peptide accumulation: decreased

Genes whose perturbation gives this phenotype (1):
- UBP15 (ubiquitin-specific protease UBP15): null, classical genetics, steady state levels of Pex5p are reduced to half that of wt in oleic acid induced cells PMID:21665945
